Transcription factor: ZNF846 (zinc finger protein 846)
Species: Homo sapiens
Database: ChEA3 tissue library, cervix
Content: genes co-expressed with the factor in samples of this tissue

Co-expressed genes (300):
DDX25, CDC40, PSTPIP1, HLA-DQB1, RNF157, PLEKHO1, SNX20, ANXA4, LRRK2, ARID4A, APOC4-APOC2, RP11-465N4.2, AC009413.2, ZNF90, RPL17-C18orf32, INSYN1, RNASEK-C17orf49, TMEM176B, GIMAP1, ADAM29, ITIH5, HSP90AB7P, APH1B, LILRB4, IPO5P1,
NLRC4, RP11-524O24.2, ZCCHC17, FAM107A, PARM1, SVOP, CLXN, MT1F, RPL21P33, ADGRE1, ADAM28, ZBTB8OSP2, NACA4P, DAND5, F2RL2, RHBDL2, SLC60A1, HRH4, RP11-566K19.12, RP11-244J10.1, LAMTOR5, RPL26P35, CST7, HVCN1, RASSF4,
LAPTM5, LRRC69, AL078584.1, RPL12P17, RP11-804M7.1, PCDHA9, RPS12P2, RP5-988G15.1, TCF23, TERF1, RNASE1, MERTK, SLC13A5, USP8, NKG7, TAF12, RP11-864G5.1, COMMD10, GAPDHP72, SLC8A1, ZNF91, RP11-685B14.1, TXNDC17, ZNF486, APCDD1,
ZNF790, RP11-390M11.1, RP11-1217F2.1, FCGRT, ITGB2, GPR65, PTPRE, CXCL5, FABP5, FMO1, RPL21P107, CYP1A2, RP4-612B15.2, HCST, FBXO36, ZNF44, CSF1R, CSTA, RNF175, SLAMF8, DECR1, CTSH, TMEM106A, NPC2, ZNF969P,
AC010677.5, ZNF684, ZEB2, RPS4XP11, ACKR2, PAG1, SNX22, ARHGEF6, TNFRSF17, DLEC1, SLIRP, RPL9P32, RP11-345K20.2, HLA-DRB5, AC068657.2, FCN1, LYPD5, FLT1, LIN7A, VENTXP4, ANKRD30B, NANOGNB, C19orf38, AC005154.7, AC005480.1,
ST18, RP11-864N7.2, RP11-805L22.2, NICN1, PGA3, HRH2, FCGR1A, CD84, RPL3P3, ZNF345, FES, ENTPD1, ANKRD12, TMEM130, ZNF816, ANKRD19P, BTK, SLC52A1, SLC11A1, NACA2, HLA-DRB1, RPL17P33, ACSL6, POLE4, COX16,
RPL7AP60, SAXO2, B3GALT5, DLEU7, IL21R, IGFLR1, HCK, ELMO1, HSD17B11, AC006386.1, AC012005.1, RP11-480N24.4, ZNF490, HSPE1P10, LILRA6, ATP5F1E, MAN1C1, GOLGA6L4, L3MBTL4, CLEC4A, MYO1F, CSTB, PHAX, SPINK9, APOB,
TBXAS1, RP11-732A19.1, ESF1, IRF2, ZDHHC8BP, RPL21P66, RP11-690D19.1, ZNF253, LILRB2, ICA1, RPL26P19, SLC26A8, LYN, SWSAP1, PDCD6IPP2, RP11-466F5.9, SLC4A8, CFAP97D1, ZNF117, E2F3P2, ZNF583, DYNC1I1, RASSF2, RP11-288E14.2, UPB1,
AC073264.10, NRBF2, AC111200.2, RP11-1072N2.2, SIRPB1, RP3-507I15.1, SERPINA1, RPS3AP49, SYNE4, NDUFB2, RPL21P65, APOC1, RPS15AP25, RP11-586D19.1, AC005262.4, LARP7, RPL6P25, UQCR10, RP11-165H4.2, CTC-260F20.3, SPN, RPL3P4, PTCHD1, GTF2IRD2, ZNF876P,
LAP3, TMSB4XP4, AIF1, RPL7P47, CD4, PLA2G7, ST8SIA4, SRRM1P3, RP11-824M15.3, STX12, RP11-333E13.4, FAM153CP, AC010468.1, RP11-492M23.2, RP11-693N9.2, MRPL57, RPS18P9, RP11-691N7.6, RP11-2I17.1, TMEM266, UBA52P7, SLC24A4, TNIP3, CNBD2, FCRL2,
TLR2, ADRA1A, P2RY13, TMEM176A, TNFRSF1B, S1PR2, AFF3, ZNF737, LSM5, PRLHR, FPR3, ASAH1, ANAPC11, CLEC3A, SIGLEC10, CPPED1, ZNF716, THYN1, CFAP68, KLF2P4, IQGAP2, SBSPON, TMBIM4, TMEM213, TCHP,
GLIPR2, TLE4, AC069542.1, KCNJ6, JAML, PKNOX1, RPL36A-HNRNPH2, SENP7, RPL35P4, RP11-449H3.3, RPS7P11, PRSS40A, ZNF69, VASH2, RP11-452K12.6, TAF3, RBP7, ARHGEF26, CPVL, RCSD1, ATP5MG, ERICH1, GEMIN6, CASP1P2, SCTR
